Organism: Homo sapiens
Source: DGIdb

Targets (5):
- GLP1R (glucagon like peptide 1 receptor): DTC
- NFE2L2 (NFE2 like bZIP transcription factor 2): DTC
- SMAD3 (SMAD family member 3): DTC
- SNCA (synuclein alpha): DTC
- TP53 (tumor protein p53): DTC

Compound: MMV666022
